# short-rib thoracic dysplasia 19 with or without polydactyly

Organism: Xenopus laevis
Source: Alliance of Genome Resources disease annotations
Evidence codes: IEA electronic annotation

An asphyxiating thoracic dystrophy that has material basis in compound heterozygous mutation in the IFT81 gene on chromosome 12q24.

Associated genes (2):
- ift81.L (intraflagellar transport 81 L homeolog): implicated via orthology, IEA based on IFT81 (Hsa)
- ift81.S (intraflagellar transport 81 S homeolog): implicated via orthology, IEA based on IFT81 (Hsa)

Identifier: DOID:0080295
Synonyms: IFT81-RELATED DISORDERS; short-rib thoracic dysplasia 19 without polydactyly; SRTD19
Parent terms: is a asphyxiating thoracic dystrophy; is a autosomal recessive disease
